# autoimmune polyendocrine syndrome type 2

Organism: Homo sapiens
Source: Rat Genome Database disease ontology annotations
Evidence codes: IAGP association of genotype and phenotype

An autoimmune polyendocrine syndrome that is characterized by abnormal functioning of the immune system that causes auto-reactivity against endocrine organs. It is more heterogeneous and has not been linked to one gene.

Genes annotated directly (3):
- HLA-DQA1 (major histocompatibility complex, class II, DQ alpha 1): susceptibility, IAGP PMID:21388354
- HLA-DQB1 (major histocompatibility complex, class II, DQ beta 1): susceptibility, IAGP PMID:21388354
- HLA-DRB1 (major histocompatibility complex, class II, DR beta 1): susceptibility, IAGP PMID:21388354

Identifier: DOID:0050168
Synonyms: APS2; autoimmune polyendocrine syndrome type II; autoimmune polyglandular syndrome type II; multiple endocrine deficiency syndrome, type 2; polyglandular autoimmune syndrome, type 2; polyglandular deficiency syndrome, type 2
Parent terms: is a autoimmune polyendocrine syndrome
